Gene list: SST+ BEAN1+ Layer 5-6 GABAergic Neuron CL0000617
Species: Homo sapiens
Database: Enrichr library Azimuth Cell Types 2021
Set type: marker genes of a cell type
Resource: https://azimuth.hubmapconsortium.org/

Genes (10):
BEAN1, CDH10, CDH9, DPP10, FBN2, HGF, KLHL14, PCDH11X, SST, THSD7B
